Set: Stevens-Johnson syndrome
Species: Homo sapiens
Database: Enrichr library Rare Diseases AutoRIF ARCHS4 Predictions
Set type: genes associated with a disease
Resource: https://amp.pharm.mssm.edu/geneshot/

Genes (200):
ABTB1, ACSL1, ADA2, ADAM8, ADCY7, ADGRE5, ADORA2A, AKNA, ALOX5, AMPD3, ANXA11, AOAH, AP5B1, APBB1IP, APOBR, APOL3, APOL6, AQP9, ARAP1, ARHGAP27, ARHGAP30, ARHGAP4, ARHGAP45, ARHGEF1, ARRB2,
BCL3, C5AR1, CCDC88B, CCR1, CCR5, CD4, CD53, CDC42SE1, CORO1A, CORO7, CSF2RB, CSK, CTDSP1, CTSH, CTSS, CTSZ, CYBA, CYTH1, CYTH4, DENND1C, DHX58, DOCK2, EFHD2, EHBP1L1, EHD1,
ELF4, ELL, FBRS, FCGRT, FERMT3, FGR, FMNL1, FURIN, GAK, GBP2, GMIP, GNAI2, GPSM3, GRK2, GRN, HCK, HCLS1, HELZ2, HLA-A, HLA-B, HLA-C, HLA-DRB1, HLA-E, IL10RA, IL17RA,
IL4R, IL6R, IRF1, IRF5, IRF9, ITGAX, KCNQ1, KLF13, LAPTM5, LCP1, LCP2, LGALS9, LILRB1, LILRB2, LILRB3, LILRB4, LITAF, LRCH4, LRP10, LRRC25, LSP1, LYN, MAN2B1, MAPKAPK2, MGAT1,
MOB3A, MVP, MX2, MYD88, MYO1F, MYO1G, MYO9B, NADK, NBEAL2, NCF1, NCF1B, NCF1C, NCF2, NCF4, NCKAP1L, NFAM1, NFKB1, NFKB2, NFKBIE, NINJ1, NLRC5, NOD2, OAS1, OAS2, OGFR,
OSCAR, PARP10, PARP12, PARVG, PIK3AP1, PIK3CD, PIK3R5, PILRA, PLCB2, PLEKHO1, PLEKHO2, PPM1M, PPP1R18, PRKCD, PSD4, PTAFR, PTK2B, PTPN6, RAC2, RAPGEF1, RASSF5, RELB, RHOG, RIN3, RNF19B,
RPS6KA1, RUNX3, RXRA, SBNO2, SECTM1, SELPLG, SH3BP1, SHFL, SIGLEC1, SIGLEC9, SIPA1, SIRPA, SLC15A3, SLC43A2, SMAP2, SPI1, SQOR, STAT5A, STAT6, STK40, STX11, STXBP2, SUN2, TAP1, TBC1D2B,
TCIRG1, TEP1, TFEB, TGFB1, THEMIS2, TICAM1, TLR2, TMBIM1, TMEM127, TNFAIP2, TNFRSF14, TNFRSF1B, TNIP1, TOM1, TRAF1, TRIM25, TYK2, TYMP, UNC93B1, VASP, VAV1, VSIR, WAS, WIPF1, ZC3H12A
